RPA1 (Homo sapiens): relations recorded in MSigDB transcription factor motif sets

RPA1 has its expression controlled by ARNT; MAX; MYC; SP1.